Organism: Macaca mulatta
Source: Gene Ontology annotations
Aspect: molecular function
Evidence codes: IBA biological aspect of ancestor; IEA electronic annotation

Genes annotated directly (5):
- TTF2 (transcription termination factor 2): enables, IBA; IEA
- BPTF (bromodomain PHD finger transcription factor): contributes to, IEA
- HLTF (helicase like transcription factor): enables, IEA; IBA
- RAD51B (RAD51 paralog B): enables, IBA; IEA
- RAD51 (RAD51 recombinase): enables, IBA; IEA

Genes annotated directly: enables, IEA (23):
ERCC6 SMARCAL1 MSH6 BLM INO80 IGHMBP2 RAD54B CHD8 MYO18A RUVBL2 TOP2A CHD6 RUVBL1 SMARCA4 RFC3 CDK7 DHX36 RAD54L XRCC5 XRCC6 DDX11 BTAF1 MSH2

Further genes annotated to more specific terms (93):
RAD51C, F6YRS3, DHX9, HELB, RFC1, DHX30, RECQL5, WAPL, SMARCA2, MSH4, RAD51D, MCM8, DSCC1, FBH1, SMARCE1, FANCM, ZRANB3, NAV2, RSF1, CHD2, HELQ, PMS1, XRCC2, RTEL1, DDX3X,
SUPV3L1, ARID1A, DNA2, TOP2B, POLQ, ASCC3, SMARCD1, MCM9, CECR2, MRE11, XRCC3, CHD3, ZGRF1, SMARCAD1, SETX, ERCC6L, G3BP1, TWNK, SMARCD2, RFC5, MLH1, SMARCA5, MYD88, ERCC3, BRIP1,
PIF1, MSH3, RFC2, CHD5, CHD7, CHD4, RAD50, WRN, MCM2, RAD17, SMARCC1, SMARCC2, MCM3, ATAD5, MORC2, MCM7, SRCAP, HELLS, MLH3, RFC4, RAD54L2, ARID2, MCM4, SMARCD3, MCM5,
MCM6, CHD1L, CHTF18, SPO11, WRNIP1, SLC25A16, SMARCA1, DDX1, CHD1, SMARCB1, UPF1, RECQL, ERCC2, PMS2, MSH5, HFM1, TP53, ATRX

GO term: ATP-dependent activity, acting on DNA
Catalytic activity that acts to modify DNA, driven by ATP hydrolysis.
Identifier: GO:0008094
Synonyms: adenosinetriphosphatase (DNA-dependent); ATPase activity, acting on DNA; ATPase, acting on DNA; DNA dependent ATPase activity; DNA-dependent adenosinetriphosphatase activity; DNA-dependent ATPase activity
Parent terms: is a catalytic activity, acting on DNA; is a ATP-dependent activity
Child terms with annotated genes: DNA helicase activity (57); DNA clamp loader activity (8); DNA topoisomerase type II (double strand cut, ATP-hydrolyzing) activity (3); DNA translocase activity (5); DNA/RNA helicase activity (7); ATP-dependent DNA/DNA annealing activity (4); DNA clamp unloader activity (2); ATP-dependent protein-DNA unloader activity (1); ATP-dependent chromatin remodeler activity (34); ATP-dependent DNA damage sensor activity (16)
